# lens core

Organism: Mus musculus
Source: Alliance of Genome Resources curated wild-type expression
Aspect: anatomical structure

Genes expressed here (5):
- Aqp5 (aquaporin 5): (TS24, immunohistochemistry) PMID:38354944; (TS28, immunohistochemistry) PMID:38354944; 1 more
- Piezo2 (piezo-type mechanosensitive ion channel component 2): (TS24, immunohistochemistry) PMID:42628829; (TS28, immunohistochemistry) PMID:42628829
- Piezo1 (piezo-type mechanosensitive ion channel component 1): (TS28, immunohistochemistry) PMID:42628829; (TS24, immunohistochemistry) PMID:42628829
- Aqp3 (aquaporin 3): (TS28, immunohistochemistry) PMID:38354944; (TS24, immunohistochemistry) PMID:38354944; 2 more
- Mip (major intrinsic protein of lens fiber): (TS27, immunohistochemistry) PMID:38354944; (TS24, immunohistochemistry) PMID:38354944; 1 more

Identifier: EMAPA:38269
Parent terms: part of lens
